Organism: Bos taurus
Source: Gene Ontology annotations
Aspect: biological process
Evidence codes: ISS sequence or structural similarity

Genes annotated directly (2):
- CHRM1 (cholinergic receptor muscarinic 1): involved in, ISS (occurs in pinealocyte)
- GNA11 (G protein subunit alpha 11): involved in, ISS (occurs in pinealocyte)

Further genes annotated to more specific terms (19):
- ATOH7 (atonal bHLH transcription factor 7)
- BHLHE40 (basic helix-loop-helix family member e40)
- CRY1 (cryptochrome circadian regulator 1)
- CRY2 (cryptochrome circadian regulator 2)
- FBXL21 (F-box and leucine rich repeat protein 21)
- FBXL3 (F-box and leucine rich repeat protein 3)
- ID2 (inhibitor of DNA binding 2)
- OPN5 (opsin 5)
- PDE6B (phosphodiesterase 6B)
- PER1 (period circadian regulator 1)
- PER2 (period circadian regulator 2)
- PML (PML nuclear body scaffold)
- PPP1CA (protein phosphatase 1 catalytic subunit alpha)
- PPP1CB (protein phosphatase 1 catalytic subunit beta)
- PPP1CC (protein phosphatase 1 catalytic subunit gamma)
- RBM4 (RNA binding motif protein 4)
- SIK1 (salt inducible kinase 1)
- TP53 (tumor protein p53)
- USP2 (ubiquitin specific peptidase 2)

GO term: entrainment of circadian clock
The synchronization of a circadian rhythm to environmental time cues such as light.
Identifier: GO:0009649
Parent terms: is a response to external stimulus; is a regulation of circadian rhythm
Child terms with annotated genes: entrainment of circadian clock by photoperiod (19)
